# SNU61

Organism: Homo sapiens
Source: Harmonizome dataset DepMap CRISPR Gene Dependency
Set type: cell line
Association: gene-cell line associations by sensitivity of cell line to gene knockdown
Measurement: relative cell proliferation

cell line derived from large intestine (Cancer Cell Line Encyclopedia)

Genes (361):
PRR15, ATXN3, AXIN2, ATG13, MAP3K2, ATG12, DIO3, MAP2K5, ATG101, FER1L6, TRAF7, RNF139, JUP, SLC26A5, ELMO3, ALKBH1, LSR, MAPK7, KLC1, PTPRE, TYW2, VIPAS39, COA8, HMOX2, SMAD4,
EEF1AKMT4, NOXRED1, ATG7, TLCD5, NMRAL1, HDAC8, CTNNBIP1, UBR1, ADNP2, ABI1, GLIS2, DNAAF11, ZBTB7B, ENTREP3, TCAF1, ARMCX6, TIGD7, ANKS3, VILL, PRMT2IP, KCNJ10, DAGLB, MTSS1, BTBD6, CDIP1,
AMER1, SIRT7, ACADS, SERPINA12, DEF8, RNF125, WIPI2, THSD1, LHPP, JPT2, ADGRE3, TCF7L2, SLA, PRMT7, DSG3, CD48, CYBA, ATG9A, WASF2, GAREM1, PCNT, GSTT2B, HK3, OR1L3, MAP1S,
ACCS, ARHGEF11, HDGFL2, ACTL8, TEX264, FAHD2A, ZNF705G, TKTL1, DGKH, VDAC3, CDK5, ZNF384, PEPD, TMED8, ZDHHC7, RB1CC1, PRKN, BRK1, AHSA1, BMPR1A, NUDCD1, ATP7A, CHFR, HSBP1, ANK1,
HTT, GSC, TRPC5, CLCN2, PTPRF, ZNF638, KMT2B, TMED3, FAM131A, WDR86, SGSM3, LRRC73, ATG3, AP4B1, NRG4, AHNAK2, WBP4, CTNNB1, TNR, WBP1L, RPH3A, C14orf180, LRATD2, SCUBE2, PXMP2,
C6orf118, MUC5B, TEAD4, FAM149B1, ASPG, ZNF276, EIPR1, HRG, ZC4H2, ZNF581, MACF1, SUPT7L, MYO1H, PPP1R26, DHX32, DBNDD1, CEACAM8, COL4A1, DCAF15, APC, OR2T2, OR4D1, CSTPP1, C8orf76, ANXA13,
CIZ1, UBE2Z, RAB11FIP3, GBGT1, SLC67A2, EPHA3, NDEL1, AGXT, NEBL, PARM1, ATF7IP, BAIAP2, BIN1, IGF2R, PEAR1, LURAP1, MORN4, SMIM5, DRICH1, GAB4, HTR3D, DNAJB11, CD4, BAG6, CD8A,
CRYGS, SLC25A52, ZNF79, C16orf90, REM1, IGF2BP2, CLIP1, SUPT20H, RAB11A, MTMR4, WDR38, DCUN1D2, ATG16L2, WDR27, PRKACA, TTLL11, EDF1, HNF1B, PAGE2, FAM181A, CXCL11, BDKRB2, TADA2B, PRRC2B, ANHX,
CXCR2, CACYBP, IL36G, UGT2A3, CFC1, KIF13B, ZBTB48, C6orf136, CSNK2A1, KRT81, PODNL1, GPAT2, PHACTR3, FXYD5, NPL, APCDD1L, SYNDIG1L, PAQR4, RCBTB1, CRAMP1, KIF1B, ZNF831, TMIGD1, HERC3, EGFR,
RBM5, TJAP1, CLCNKA, LAMA3, HYDIN, LIME1, C3, CXorf65, SRSF9, CCDC51, SSX7, ZFP92, ZFYVE1, OR4D2, ALG10, BGLAP, THAP9, BICDL2, METRNL, SHOC2, TNFRSF21, MMACHC, ARID3C, RPL3L, BTNL8,
PPHLN1, PRODH, CDKN2AIP, ULK1, SLC41A2, CORO7, KIRREL3, ZNF500, AGTR1, NME5, PSENEN, SLC5A8, TP53I13, AFF1, CEP290, SPATS1, ZNF157, SLC22A14, TMSB4X, DHCR24, TM2D3, DHRS13, ROBO2, HEBP1, ZNF559,
LTAP1, ARHGEF25, OR2A2, TMEM184A, FBXW12, DENND2A, MYO3B, CCDC74B, STK32C, KLHL25, MAFG, KRTAP4-3, SPRN, TAF9B, ERC1, CSNK2A2, RAB5A, RIMBP3, ZHX1, MARCHF10, ARPC5L, FBXO24, TLR3, DNAJC7, TMEM89,
ANKMY1, CAPNS1, EML5, JRKL, HARBI1, FIS1, ARNT, ADAMTSL4, KRTAP12-4, PLA2R1, HOXC13, RNF123, FAM163A, TADA3, PFN3, PCDHA1, ISLR2, SQLE, SHC1, FAM170B, FBXO30, TRIM27, PIGH, BIRC6, VPS50,
NMUR1, RPS6KA3, DPM2, CASKIN2, MYLK2, CNOT10, CPD, MALL, TADA1, TNFRSF6B, TPCN1, IGF1R, GDF1, RAB13, POLH, ORM2, CRIP2, DOCK5, LCN2, PRIMA1, FAAH, RPRD1A, TPRG1L, TMEM63B, DPY19L2,
JOSD1, PPM1E, GCC1, ANO4, CPLX3, ALX4, IMPACT, NPDC1, TAF6L, H2AC21, ATOSB

Link: https://depmap.org/portal/cell_line/ACH-000532
